Regulated necrosis suppressors, FerrDb: gene and evidence
Organism: Homo sapiens
Each line gives the evidence, then the gene.

IL-1R1 activation suppresses regulated necrosis in KPKD [IL1R1 inhibits Regulated-necrosis; validated; PMID 31141402] -> IL1R1
ARC suppresses TNFα-induced necrosis [NOL3 inhibits Regulated-necrosis; validated; PMID 24440909] -> NOL3
We also observed retinal neuron-regulated necrosis and Drp1 activity decreased, and impaired vision recovered after CAST active peptide application, indicating that the CAST-Drp1 pathway plays a critical role in retinal neuron-regulated necrosis and visual function [CAST inhibits Regulated-necrosis; deduced; PMID 36255664] -> CAST
